Organism: Homo sapiens
Source: miEAA, NPInter mature

microRNAs (3):
hsa-miR-224-5p, hsa-miR-31-5p, hsa-miR-433-3p

microRNA set: NONHSAG034392
